urinary bladder smooth muscle contraction
Canis lupus familiaris, Gene Ontology annotations

A process in which force is generated within smooth muscle tissue, resulting in a change in muscle geometry. This process occurs in the urinary bladder. Force generation involves a chemo-mechanical energy conversion step that is carried out by the actin/myosin complex activity, which generates force through ATP hydrolysis. The urinary bladder is a musculomembranous sac along the urinary tract.

Identifier: GO:0014832
Parent terms: is a urinary tract smooth muscle contraction
Child terms with annotated genes: smooth muscle contraction involved in micturition (1)
Aspect: biological process
Evidence codes: IEA electronic annotation

Genes annotated directly (1):
- ATP2B4 (ATPase plasma membrane Ca2+ transporting 4): involved in, IEA

Further genes annotated to more specific terms (1):
KCNMA1
